# positive regulation of spermidine biosynthetic process

Organism: Mus musculus
Source: Gene Ontology annotations
Aspect: biological process
Evidence codes: IEA electronic annotation; ISO sequence orthology

Any process that activates or increases the frequency, rate or extent of spermidine biosynthetic process.

Genes annotated directly (1):
- Paox (polyamine oxidase (exo-N4-amino)): involved in, IEA; ISO

Identifier: GO:1901307
Synonyms: activation of spermidine anabolism; activation of spermidine biosynthesis; activation of spermidine formation; activation of spermidine synthesis; positive regulation of spermidine anabolism; positive regulation of spermidine biosynthesis
Parent terms: is a positive regulation of biosynthetic process; is a positive regulation of amine metabolic process; is a regulation of spermidine biosynthetic process
Regulates: positively regulates spermidine biosynthetic process
